Organism: Homo sapiens
Source: KEA3, GTEx.coexp library
Content: genes co-expressed with the kinase across GTEx samples

Co-expressed genes (300):
A2M-AS1, ACTN1, ADAM33, ADAMTS9-AS2, ADAMTSL1, ADAMTSL3, ADARB1, ADH5, AFAP1, AKT3, ANKRD6, ANO6, ANTXR1, ARHGEF17, ARHGEF25, ARMCX1, ATP8B2, AXL, BAG2, BBS7, BCL9, BMP1, BMPR1A, C1QTNF2, C1QTNF7,
C5orf24, CACNA1C, CALD1, CALHM5, CAVIN1, CAVIN3, CBX7, CC2D2A, CCDC102A, CD151, CDC42BPA, CDH13, CEP89, CHST14, CLIC4, CNPY4, CNTLN, COL13A1, COL14A1, COL21A1, COL5A1, COL6A1, COL6A2, COL8A2, COPZ2,
CPED1, CPXM2, CROCCP3, CRTAP, CSPG4, CTF1, CUX1, CYB5R3, CYP2U1, CYTH3, CZIB, DCHS1, DDR2, DIP2C, DIXDC1, DMPK, DNAJC13, ECM2, EFEMP1, EFEMP2, EHD2, EMILIN1, EOGT, ERC1, ESD,
ESYT2, EVC, EVC2, FAM20B, FAT4, FBLIM1, FBLN5, FBXL22, FBXL7, FBXO17, FERMT2, FGF14, FGFR1, FIBIN, FKBP10, FKBP7, FLNA, FMOD, FREM1, FRY, FSTL1, FZD7, GAS6, GFOD3P, GLIS2,
GLT8D2, GNPDA2, GPC6, HCG11, HDAC9, HDX, HECTD2, HMCN1, HSPG2, IFFO1, IGSF9B, IL11RA, ILK, INPP5B, ISLR, ITGA11, ITGA7, ITGA8, ITGB1, ITGB5, ITGBL1, JAM3, KANK2, KATNAL1, KCTD10,
KIAA1614, KIF7, KLF12, KLHL42, LAMB2, LDLRAD2, LHFPL6, LIMS2, LINC00857, LINC01266, LINC01772, LINC02102, LMOD1, LOXL1, LRCH1, LRCH2, LRCH3, LRP1, LTBP1, LTBP3, LZTS2, MAGI2-AS3, MAP3K12, MARVELD1, MBD5,
METTL24, MFAP2, MFGE8, MICAL3, MIR100HG, MIR497HG, MPDZ, MRGPRF, MRGPRF-AS1, MSC-AS1, MSRB3, MXRA7, MXRA8, MYOCD, NAV2, NEK9, NFIA, NUMBL, NXPH3, OGN, OMD, OSR1, P3H3, PABPC5, PARD3B,
PARVA, PCDH7, PCDHB10, PCDHB12, PCDHB14, PCDHB15, PCDHB18P, PCDHB6, PCDHB7, PCDHB8, PCDHB9, PCDHGA2, PCDHGA4, PCDHGA5, PCDHGA6, PCDHGA7, PCDHGB3, PCDHGB7, PDE5A, PDGFRB, PDLIM7, PDZRN3, PGBD1, PHF2, PKD2,
PLCB4, PLD5, POGLUT2, POGLUT3, PPP1R12B, PRDM11, PRDM6, PRIMPOL, PRKG1, PRSS23, PRUNE2, PTGIS, PTMS, PXDN, RAB23, RAB34, RBFOX2, RBMS3, RNASEH2C, RRAS, RTL5, RTL8B, RUNX1T1, RUSC2, SCARF2,
SEC23A, SELENOM, SETBP1, SFXN3, SGCB, SGCE, SKI, SLC12A4, SLC26A10P, SLC39A13, SMOC2, SOCS5, SOD3, SORBS1, SPEG, SPIN2B, SPIN3, SSBP2, SSC5D, SSPN, STAC, STX2, SULF1, SUN1, SYDE1,
TCEAL1, TCF7L1, TGFB1I1, TIMP2, TLN1, TMEM200B, TMEM47, TMSB15B, TNFSF12, TNRC18, TNRC6A, TNRC6C, TRANK1, TRIM3, TRIO, TRPC1, TTC28, TULP3, TWSG1, TXNDC15, VCL, WTIP, ZBED8, ZBTB10, ZBTB4,
ZBTB8A, ZDHHC15, ZEB1, ZFP2, ZFP37, ZFPM2, ZFTA, ZNF112, ZNF280D, ZNF286B, ZNF337, ZNF34, ZNF347, ZNF354C, ZNF362, ZNF385D, ZNF454, ZNF491, ZNF532, ZNF568, ZNF618, ZNF660, ZNF704, ZNF781, ZSCAN26

Kinase: NPR2 (natriuretic peptide receptor 2)
